# abnormal bone strength

Organism: Mus musculus (genes given as human orthologs)
Source: Harmonizome dataset MPO Gene-Phenotype Associations
Set type: phenotype
Association: gene-phenotype associations from phenotyping studies of knockout mice
Measurement: association by various assays depending on phenotype

change in the ability of bone to endure the application of force without yielding or breaking (Mammalian Phenotype Ontology, MP_0001542)

Genes (54):
- CTSK (cathepsin K)
- ADIPOQ (adiponectin, C1Q and collagen domain containing)
- ID1 (inhibitor of DNA binding 1)
- SPARC (secreted protein acidic and cysteine rich)
- RGN (regucalcin)
- FGF23 (fibroblast growth factor 23)
- CREB3L1 (cAMP responsive element binding protein 3 like 1)
- TNFRSF11B (TNF receptor superfamily member 11b)
- FAM20C (FAM20C golgi associated secretory pathway kinase)
- ASXL1 (ASXL transcriptional regulator 1)
- MIGA2 (mitoguardin 2)
- SETDB1 (SET domain bifurcated histone lysine methyltransferase 1)
- PRPSAP2 (phosphoribosyl pyrophosphate synthetase associated protein 2)
- GLRB (glycine receptor beta)
- GJA1 (gap junction protein alpha 1)
- INPP5D (inositol polyphosphate-5-phosphatase D)
- CSF1R (colony stimulating factor 1 receptor)
- CALCB (calcitonin related polypeptide beta)
- CCR2 (C-C motif chemokine receptor 2)
- ESR1 (estrogen receptor 1)
- CSF1 (colony stimulating factor 1)
- AKR1A1 (aldo-keto reductase family 1 member A1)
- COL12A1 (collagen type XII alpha 1 chain)
- SPNS2 (SPNS lysolipid transporter 2, sphingosine-1-phosphate)
- COL1A1 (collagen type I alpha 1 chain)
- BGLAP (bone gamma-carboxyglutamate protein)
- SUCO (SUN domain containing ossification factor)
- ALPL (alkaline phosphatase, biomineralization associated)
- FRZB (frizzled related protein)
- WNT16 (Wnt family member 16)
- HAX1 (HCLS1 associated protein X-1)
- NCOR2 (nuclear receptor corepressor 2)
- FZD9 (frizzled class receptor 9)
- ZMPSTE24 (zinc metallopeptidase STE24)
- IL10 (interleukin 10)
- CLDN18 (claudin 18)
- COL1A2 (collagen type I alpha 2 chain)
- ESR2 (estrogen receptor 2)
- KLF10 (KLF transcription factor 10)
- BBX (BBX high mobility group box domain containing)
- CHAD (chondroadherin)
- CADM1 (cell adhesion molecule 1)
- TRIM45 (tripartite motif containing 45)
- PHOSPHO1 (phosphoethanolamine/phosphocholine phosphatase 1)
- CD14 (CD14 molecule)
- EBF2 (EBF transcription factor 2)
- AGER (advanced glycosylation end-product specific receptor)
- CAV1 (caveolin 1)
- ISG15 (ISG15 ubiquitin like modifier)
- TLR4 (toll like receptor 4)
- SLC38A10 (solute carrier family 38 member 10)
- MYOG (myogenin)
- SOST (sclerostin)
- UROS (uroporphyrinogen III synthase)

Link: http://www.informatics.jax.org/searches/Phat.cgi?id=MP:0001542
